synucleinopathy
Danio rerio, Alliance of Genome Resources disease annotations

A neurodegenerative disease that is characterized by the abnormal accumulation of aggregates of alpha-synuclein protein in neurons, nerve fibres or glial cells.

Identifier: DOID:0050890
Synonyms: alpha synucleinopathies; alpha-synucleinopathy; alpha synuclein pathologies; alpha synuclein pathology; a-synucleinopathies; a-synucleinopathy
Parent terms: is a neurodegenerative disease; is a Proteostasis Deficiencies
Child terms with annotated genes: Parkinson's disease (393); multiple system atrophy (23)
Further genes annotated only to more specific terms: 409
Evidence codes: IEA electronic annotation

Associated genes (9):
- myo5aa (myosin VAa): implicated via orthology, IEA based on Myo5a (Rno)
- myo5ab (myosin VAb): implicated via orthology, IEA based on Myo5a (Rno)
- lrrk2 (leucine-rich repeat kinase 2): implicated via orthology, IEA based on Lrrk2 (Rno)
- dctn1b (dynactin subunit 1b): marker via orthology, IEA based on Dctn1 (Rno)
- dctn2 (dynactin subunit 2): marker via orthology, IEA based on Dctn2 (Rno)
- kif1b (kinesin family member 1B): marker via orthology, IEA based on Kif1b (Rno)
- kif1aa (kinesin family member 1Aa): marker via orthology, IEA based on Kif1a (Rno)
- dctn1a (dynactin subunit 1a): marker via orthology, IEA based on Dctn1 (Rno)
- kif1ab (kinesin family member 1Ab): marker via orthology, IEA based on Kif1a (Rno)
